Gene set: INTS6
Species: Homo sapiens
Database: Harmonizome dataset Pathway Commons Protein-Protein Interactions
Description: integrator complex subunit 6. DEAD box proteins, characterized by the conserved motif Asp-Glu-Ala-Asp (DEAD), are putative RNA helicases. The protein encoded by this gene is a DEAD box protein that is part of a complex that interacts with the C-terminus of RNA polymerase II and is involved in 3' end processing of snRNAs. In addition, this gene is a candidate tumor suppressor and is located in the critical region of loss of heterozygosity (LOH). Multiple transcript variants encoding different isoforms have been found for this gene. [provided by RefSeq, Apr 2015] (NCBI Entrez Gene Database, 26512)
Link: http://www.ncbi.nlm.nih.gov/gene/26512
Set type: interacting protein
Association: protein-protein associations from low-throughput or high-throughput protein-protein interaction data
Measurement: association by data aggregation

Genes (650):
SRSF7, STAT3, MED16, DDX6, ZNF148, SRP72, PICALM, RBBP5, PSMD12, DDX42, ABCF1, ADGRF5, TPX2, GPAM, HSP90B1, BMI1, RBM39, BUB3, ACADS, SEC24C, SNRPA, ARGLU1, RANGAP1, SMC4, HSPB1,
TRIM23, MATR3, EXOC2, CAPG, PLK1, HNRNPH1, PFKP, MTREX, INTS11, CNOT12, SF3B1, EHMT1, GTPBP1, NCAPH, EIF4A1, KPNA2, CCT3, RFC2, MARK2, MED27, DDX19B, DHX9, PRMT5, INTS10, DMAP1,
SLC25A10, TNPO1, RAB13, ANXA11, SEC61A1, ZNF638, CHD8, DDX39B, SEH1L, SPEN, PCBP1, AFG3L2, SF3A3, ACTR2, DIDO1, STT3A, MTA2, ACTB, TCF7L2, SP1, KDM1A, ARFIP1, MED17, CCT7, SNRNP40,
IQGAP1, DYNC1H1, RPL24, MYBBP1A, RPS6KB2, ATP2A2, XPO5, SIN3A, CCDC9, ACTL6A, BID, PMM1, CHD1L, EXOC4, COPB2, SMARCA5, THAP1, GTF3C2, WRN, CUL1, LIMS1, EIF4G2, NELFA, EIF3I, NELFE,
THRAP3, NRF1, SRP54, SNRPE, INTS2, KAT2A, ANXA7, HDAC2, ERCC3, RBBP7, PPP2R1A, RFX1, CCT5, RBM45, CPT1A, ADNP, NCBP1, PPP1CA, RBM7, SMC2, EHD1, AHCTF1, COPA, GTF3C5, SMARCE1,
BRD7, SRSF1, EIF2D, SPTAN1, EIF4G1, CDK9, ARHGEF1, EIF3A, NFKB2, PSMC2, GULP1, TUBG1, SMC1A, NSUN5, SNRPD1, RPA2, USP10, SEPTIN9, TWF1, GTF2I, PNN, MYO15B, EIF2S3, SFMBT1, ARHGEF2,
PPM1D, SMCHD1, RXRB, AGPAT5, UCHL5, CHEK1, WRNIP1, PPP2CB, MED4, SEC23A, INTS1, SREK1, VPS33A, PRKDC, PFKM, SF3A1, PLEC, SEM1, FANCD2, RBM17, TPR, CLASP1, DIAPH1, TUBA4A, SENP3,
DNM2, PARVA, ANAPC7, CPSF2, SUPT5H, DTYMK, EEF1A1, TUBA1C, CDC16, CLINT1, HAUS7, NUP107, SRRM1, MPP2, DDX41, NUCLEOLIN, HNRNPC, E2F3, GEMIN6, SRP68, SUMO1, TRRAP, LMNA, SRSF4, GNAS,
RPA1, PSTPIP2, MTA3, PSMD1, PPP1CB, POLR2B, LRRC40, KRT14, DDX19A, PCLO, NDUFS1, IPO9, KRT1, SUPT16H, UBA5, POLR2G, TCEA1, CNOT1, HSPA12A, SMARCC2, NIPBL, OXSR1, TRAP1, U2SURP, EIF4A3,
SETX, CPSF3, KIF11, SART1, PTBP2, NUF2, SMARCA1, HSP90AA1, KANSL1, POLR3E, HSPA5, TUBGCP4, RBMX, RHOT2, TNFAIP2, HSP90AB1, GTF2H1, PSMD11, YEATS4, MCM7, POLR1C, POLR2D, HSPA6, TLN1, RPS13,
NABP2, TMPO, IMPA1, ATAD3A, GCN1, AKAP8, HLTF, MAD1L1, RAVER1, EIF3G, RALY, INTS9, HNRNPU, ELAVL1, DDX21, XRN2, CWC15, PARVB, RUVBL2, CDC23, EWSR1, GATAD2A, ANAPC1, ZNF592, DDX3X,
UPF1, POLD1, TMOD3, SUN2, ILF2, SLC25A5, SMARCAD1, TRUB1, ALPI, EFTUD2, XRCC6, DDX47, ARCN1, RECQL5, PRPF6, HDLBP, RPL13, EIF4E, SF3A2, HNRNPM, SLC2A1, CCNB1, FAF1, RBM4, TCERG1,
SUPT6H, LAS1L, GPS2, EPPK1, SF3B3, BRD4, CNOT10, KNL1, PCBP2, GTF2B, NCAPG, RPS27L, LBR, PUM1, TAF15, SNRPD3, DOCK5, COPS5, COPB1, VPS51, INTS4, SNAPC4, SHOC2, ANAPC2, NAIF1,
SCYL2, CCT4, POLR3D, ETF1, POLR2J, ALB, BRD2, GTF2F2, SMN2, SLC16A3, BZW1, UBE2S, TSG101, EIF2B4, PSMC6, BAZ1A, TCP1, SNRNP70, ANLN, MYO1C, SLC25A6, PPP2R1B, MYO1B, EHD4, NUP93,
FUS, NAT10, EIF4A2, PSMD13, NSF, USP39, KIF4A, RFX5, PSMC3, GTPBP2, HADHA, MDN1, ZBED4, DYNC1LI1, ETV6, PTBP3, SNW1, DHX15, FEN1, PLRG1, LRRC1, DHCR7, L3MBTL3, SPTBN1, RAD50,
PRPF19, LRWD1, TIAL1, SMARCC1, TRMT1L, POLG, ITPK1, IPO7, STAB1, DRG1, SLC27A4, HELLS, CKAP5, RPLP0, DDX5, INTS13, NELFCD, MAP7, DCTN2, SMARCB1, GMPS, NPM1, INTS7, NUDT21, PRCC,
ACTR1A, PHGDH, ORC3, MYH9, ERAL1, SCD, ENOX2, INTS6L, NPLOC4, VIM, HIRA, CTNNA1, MAP2K4, UBE2N, PPP2CA, STAG2, LMO7, NUP205, TANC2, NUDC, EIF5B, NCAPD2, HDAC1, BTAF1, POLR2C,
CSE1L, BUB1, RANBP2, LRPPRC, TBL1XR1, NBN, TRIP13, RACGAP1, USP24, WDR18, AFG2A, RBSN, FASN, PSMC5, IPO5, TUBGCP3, ITGB1, ZBTB7C, CNOT3, HNRNPF, EPS8L2, COPG1, ECT2, KIF21A, ELF2,
KRT9, SSUH2, CSTF3, DDX17, RPA3, KIF2C, POLR2A, U2AF1, AHNAK, NACC1, BUB1B, GAPDH, EIF3B, TUBGCP2, CTNNB1, TLN2, HNRNPA2B1, RPS3, MYO6, DNM1L, SNX12, CPSF7, USO1, CHERP, NUMA1,
CDC5L, NRG1, CDC20, U2AF2, CDKN2AIP, PAK4, CDC73, ZC3HC1, RB1, DNAJA1, SNX2, PSMD3, CTNND1, FANCI, GEMIN4, MVP, CTDP1, MRE11, ENAH, PARP1, TMEM33, HIC2, NELFB, NUP98, RFC1,
UPF2, RPL31, DYNC1LI2, MED12L, GOLGB1, RCOR1, TRIM28, RFC4, PSMC1, BRD8, NOTCH3, KHDRBS1, PELO, DDB1, TARDBP, PSMD2, VPS33B, SHC1, SUGT1, IMMT, HSPA8, NIBAN2, XRCC5, ZMYND8, POLR2E,
PRPF8, EDC4, RIF1, LENG9, PGAP1, FERMT1, INTS12, ELP1, POLR2H, NONO, YWHAE, BCAS2, UBL4A, UBN1, PPFIA1, STK24, MSH6, DHX33, INTS5, CDC27, VPS36, RNF17, EXOC5, TRIM21, SCRIB,
INTS8, KPNB1, EXOSC10, COPG2, SLC25A3, PRPF3, UBA52, SFPQ, RFC5, CAPZA1, SMARCD1, INTS15, TNXB, SCAF8, RFC3, MAGEE2, INTS14, ATP1A1, ABCF3, CCT2, ROCK2, RUVBL1, PKN2, NDC80, TAF5L,
INTS3, HUWE1, ORC2, DOCK8, PTBP1, GSDME, ZC3H11A, CCT8, RPL22, GPD2, TUBB, RAD18, DDX39A, PDLIM7, SF3B2, YLPM1, GNB3, CCT6A, NOLC1, TFRC, RHOT1, TUBB4B, ZNF687, CARD10, EXOC7,
RNF32-DT, TAF1, SFI1, MELK, HBS1L, MSH2, SMC3, MAP2K7, CEBPZ, ZNF300, NUP155, DEPDC7, RPS6KA4, UBC, AP1B1, ARID1A, POLR2L, SLC25A4, RTCB, PSMC4, SMPD4, ERCC1, DSP, RNF130, NF1,
HIP1R, HSPD1, MED12, PRP4K, MACF1, PCNT, RBBP4, HNRNPK, NCOR1, HSPA9, UMPS, AURKB, WDR33, SNRNP200, SNRPA1, TECR, SHROOM3, UNC45A, ERCC6L, UBE2M, EPB41L3, NOC2L, SYMPK, BCLAF1, FHOD1
